GO term: negative regulation of hepatic stellate cell contraction
Species: Rattus norvegicus
Database: Gene Ontology annotations
Description: Any process that modulates stops, prevents, or reduces the frequency, rate or extent of hepatic stellate cell contraction.
Identifier: GO:0061875
Parent terms: is a negative regulation of cellular process; is a regulation of hepatic stellate cell contraction
Regulates: negatively regulates hepatic stellate cell contraction
Aspect: biological process
Evidence codes: IDA direct assay

Genes annotated directly (1):
- Nos1 (nitric oxide synthase 1): involved in, IDA PMID:10727442
